MYOPATHY DUE TO MYOADENYLATE DEAMINASE DEFICIENCY
Rattus norvegicus, Rat Genome Database disease ontology annotations

An autosomal recessive condition that can manifest as exercise-induced muscle pain, occasionally associated with rhabdomyolysis and/or increased serum creatine kinase, or even infantile hypotonia.

Identifier: DOID:9008558
Synonyms: MMDD; MUSCLE AMP DEAMINASE DEFICIENCY; MYOADENYLATE DEAMINASE DEFICIENCY, MYOPATHY DUE TO; MYOPATHY DUE TO AMPD1 DEFICIENCY
Parent terms: is a myopathy; is a Adenosine Monophosphate Deaminase Deficiency
Evidence codes: ISO sequence orthology

Genes annotated directly (1):
- Ampd1 (adenosine monophosphate deaminase 1): ISO from OMIM; ISO from ClinVar PMID:10996775
